Organism: Homo sapiens
Source: ChEA3 tissue library, liver
Content: genes co-expressed with the factor in samples of this tissue

Co-expressed genes (300):
WNT2B, EEF1A1P15, GDF6, RP11-147K6.2, RP11-538P18.1, RP11-126D17.1, RP11-93M12.1, RP11-214N15.5, RP6-29D12.3, SLIT2, FAT3, RPS15AP9, FTH1P5, RPL30P14, RPS23P7, RPL7P5, RPL36AP6, RP11-343B5.1, RP11-313E4.1, RPS4XP17, AC099535.4, PRTG, RP11-272G22.2, SEPTIN7P8, PGAM1P9,
SAR1AP1, RPSAP28, FREM2, RP11-3L10.2, AC009413.2, RP11-344H11.5, RP11-44N17.2, AC068137.13, EEF1A1P10, LRP1B, EDNRA, KRT8P4, RP11-204K16.1, COX5BP1, EEF1A1P17, RPL4P3, CTB-85P21.1, RP11-697N18.1, RPS4XP21, PLEKHG4B, EEF1A1P16, RP11-369G6.2, AC006445.6, AF131215.1, RP11-560G2.2,
PAICSP2, PCDH7, MYL6P2, PCDH17, TLL1, RP11-229A12.2, DYNC2H1, RPS8P6, AC092013.1, TTN, EEF1A1P12, EEF1A1P7, RPL17P25, NPM1P43, UNC5C, GUCY1A2, SOX11, SOD2P1, RPL4P4, RP11-305L7.5, RP11-87O11.1, ELAVL2, RBMS3, VDAC1P3, RP11-416L21.2,
TPM1, MTRNR2L13, PCDHGB6, PCDH9, TRPC4, RBM20, CTD-2538A21.1, AC079305.5, PIK3C3, ZNF608, RPSAP31, MEST, RPS3AP22, RPL34P33, AC092573.2, RP11-388B24.4, MTRNR2L4, PTP4A1P2, SIX6, SHC1P1, AC108039.1, OR56A1, PGAM1P2, EPHA4, RPL17P20,
ZNF208, RPS19P1, RP11-613H2.2, MAML2, SBF2, RP11-52I18.1, NBEA, GTF2F2P1, TET1, BTF3P7, ZNF286A, KLRF2, MEGF10, RP11-361A23.3, RAD23BP2, MAP1B, RUNX1T1, RP11-3L10.3, AP000619.6, SFRP2, COLEC12, SUCLA2P3, RP11-215P8.1, BNC1, RP11-307I14.2,
AP000304.12, H2BP1, H2BP2, TTBK2, RPL10P1, WWP1P1, TBCAP2, RP11-508N12.3, LIN28A, FAT2, MTND4P1, ZMYM4, LRRN4, TENM3, BMPR1A, COP1P1, IRX1, HNRNPH1P2, TGFB2, CDV3P1, HCN4, EEF1B2P2, ANKRD45, WASF1, PDE3A,
GUSBP1, CCT4P1, CRISPLD1, PFN2, RPL17P51, NEO1, CCND2, RP11-30K9.7, FTH1P2, RANBP17, BMP5, RIOK3P1, TRIL, RP11-9J18.1, ZFP90, RP11-296A18.5, CLCA3P, ADGRL2, CCDC85A, CLEC2A, PYGM, MARK1, PRICKLE1, GS1-590J6.2, CSNK1A1,
PCDHGB7, SYNPO2, SNCAIP, MINDY2, ZNF732, BNC2, ANK3, VDAC1P10, PTPRD, KCTD16, TIAM2, VSX2, NUCKS1, OGFRL1, B3GALT2, UBE2WP1, PDE10A, FER, RP11-51O6.1, RP11-543B16.2, RPSAP11, NIN, ZNF676, KLHL42, BOC,
SFTA3, PCDHAC2, DHX57, HDX, CTD-2122P11.1, EPB41L3, PTPN13, XKR5, CYCSP48, SEMA3D, SSPN, ADAMTS5, CSPG4P12, CNN2P10, AC114755.4, SCUBE3, CFL1P3, PFN1P10, TJP1, ROR1, GLYCAM1, ZNF260, FEN1P1, YAP1, VLDLR,
MIB1, RP4-597J3.1, SPSB4, ISL1, MAP3K1, POM121L9P, RP11-452K20.1, FRAS1, OSBPL9P4, RP11-753G20.2, OR13K1P, MAP3K12, ZNF354C, C1orf198, RP11-588H23.5, ZNF883, GAN, ZNF322, BBX, NKX2-1, RPL24P4, SVEP1, SLF2, DCLK3, CSRNP3,
RIC1, DIAPH3, RP3-486I3.4, USP9Y, ZNF605, MTND1P36, WDR86, SPTBN1, MYH6, GLI3, CREB1, RP11-191H23.1, TMEM231, SNX6P1, SRGAP2, RP11-182J1.14, NOP56P2, NR2F1, ZNF772, HNRNPA1P5, RAB40A, ANKRD50, MTRNR2L11, ZKSCAN2, CTTNBP2NL,
SEMA5A, RPL7AP38, ROCK1, ARHGAP28, DMXL2, ZNF518A, ZNF678, ANKRD26, DZIP1, TMTC2, RP11-301M17.1, RP11-30M20.1, RPS4XP10, RP11-1305N21.3, RNF175, CAMSAP2, FOCAD, EEF1A1P29, CERS6, SMAD5, LCORL, TNPO1, CSNK1G1, LMOD1, RPS10P2

Transcription factor: MEIS2 (Meis homeobox 2)
